# NONHSAG044100

Organism: Homo sapiens
Source: miEAA, NPInter precursor

microRNAs (3):
hsa-mir-148a, hsa-mir-122, hsa-mir-148b
